Organism: Homo sapiens
Source: Harmonizome dataset GeneRIF Biological Term Annotations
Set type: biological term
Association: gene-biological term associations from literature-supported statements describing functions of genes
Measurement: association by literature curation

Genes (21):
ARG1, ARG2, CALCA, CYP2C9, DDAH2, DMD, HIF1A, HMOX1, IFNG, KCNH2, KDR, NOS1, NOS2, NOS3, RETN, SLC7A1, SNCA, SOD2, STAT3, TNFSF10, VEGFA

Gene set: nos
